Organism: Mus musculus
Source: miEAA, NPInter mature

microRNAs (3):
mmu-miR-146a-5p, mmu-miR-146b-5p, mmu-miR-542-3p

microRNA set: Slfn5
